Organism: Homo sapiens
Source: CellMarker 2.0
Tissue: Pancreas
Condition: normal

Marker genes (5):
- SSEA-4: experiment (PMID 23515456)
- NANOG (Nanog homeobox): experiment (PMID 23438436)
- LGR5 (leucine rich repeat containing G protein-coupled receptor 5): experiment (PMID 23438436)
- KIT (KIT proto-oncogene, receptor tyrosine kinase): experiment (PMID 23978330)
- PROM1 (prominin 1): reported as AC133; experiment (PMID 17258722)

Cell type: Pancreatic stem cell, Pancreas
Cell Ontology: CL:0000034
Papers: Isolation of mouse pancreatic ductal progenitor cells expressing CD133 and c-Met by flow cytometric cell sorting. Gastroenterology 2007 (PMID 17258722) | LGR5 and Nanog identify stem cell signature of pancreas beta cells which initiate pancreatic cancer. Biochemical and biophysical research communications 2013 (PMID 23438436) | Is stage-specific embryonic antigen 4 a marker for human ductal stem/progenitor cells?. BioResearch open access 2013 (PMID 23515456) | Modulation of c-kit expression in pancreatic adenocarcinoma: a novel stem cell marker responsible for the progression of the disease. Acta histochemica 2013 (PMID 23978330)
